Organism: Drosophila melanogaster
Source: FlyEnrichr library GO Biological Process 2018
Set type: genes annotated to a Gene Ontology biological process

Genes (41):
- ac (achaete)
- Arpc1 (Actin-related protein 2/3 complex, subunit 1)
- ase (asense)
- B-H1 (BarH1)
- B-H2 (BarH2)
- capt (capulet)
- Chi (Chip)
- ck (crinkled)
- ctp (cut up)
- da (daughterless)
- dally (division abnormally delayed)
- Delta (delta)
- emc (extra macrochaetae)
- f (forked)
- fry (furry)
- Hem (HEM-protein)
- Hs3st-B (Heparan sulfate 3-O sulfotransferase-B)
- hyx (hyrax)
- IKKepsilon (I-kappaB kinase epsilon)
- jagn (jagunal)
- jv (javelin)
- mam (mastermind)
- N (Notch)
- nvy (nervy)
- pad (poils au dos)
- pnr (pannier)
- pwn (pawn)
- RpL13A (Ribosomal protein L13A)
- sc (scute)
- sca (scabrous)
- SelR (Selenoprotein R)
- sens (senseless)
- sgg (shaggy)
- sn (singed)
- spen (split ends)
- spn-F (spn-F)
- tup (tailup)
- twf (twinfilin)
- unk (unkempt)
- vri (vrille)
- WASp (WASp)

Gene set: chaeta morphogenesis (GO:0008407)
